DGIdb Drug Targets 2026
Organism: Homo sapiens
Source: Harmonizome
Sets of proteins targeted by drugs by data aggregation

## AVOCADYNE ACETATE
Genes: ALDH1A1

## TRIMAZOSIN
Genes: ADRA1D

## TIFENAZOXIDE
Genes: ABCC8

## SB290157
Genes: C3AR1

## CV-1674
Genes: ADORA2A

## FEDOVAPAGON
Genes: AVPR2

## SOLABEGRON
Genes: ADRB3, ADRB1, ADRB2

## INDOXACARB
Genes: AR

## DINOSEB
A racemate composed of equimolar amounts of (R)- and (S)-dinoseb. (Chemical Entities of Biological Interest Ontology, CHEBI_34719)
Genes: PPARD, TP53, NFE2L2, AR

## MS417
Genes: BRD4, PTEN, PIK3CA

## MEDRYSONE
Genes: PLA2G4A, NR3C1, NFE2L2, AR

## OCTAVERINE
Genes: ATAD5, AR

## FUREGRELATE SODIUM
Genes: TBXAS1

## AMBENONIUM CHLORIDE
A symmetrical oxalamide-based bis-quaternary ammonium salt having ethyl and 2-chlorobenzyl groups attached to the nitrogens. (Chemical Entities of Biological Interest Ontology, CHEBI_2628)
Genes: ACHE

## BMS-986142
Genes: BTK

## CYCLANDELATE
Genes: AR

## BUNAZOSIN
Genes: ADRA1D, ADRA1B, ADRA1A

## ETHYLESTRENOL
Genes: AR, GMNN

## DIETHYLCARBAMAZINE CITRATE
Genes: KDM4E, KDM4A, NFE2L2, EHMT2, AR

## ISO-1
Genes: MIF

## DABUZALGRON
Genes: ADRA1A

## TMINH-23
Genes: ANO1

## PROPIDIUM
A phenanthridine that has formula C27H34N4. (Chemical Entities of Biological Interest Ontology, CHEBI_51246)
Genes: APEX1, BAZ2B

## GLPG0492
Genes: AR

## SUNVOZERTINIB
Genes: EGFR, BTK

## HOMATROPINE HYDROBROMIDE
Genes: AR

## RX18
Genes: ADRA1D

## ECOTHIOPATE
Genes: ACHE

## CP-866087
Genes: OPRM1

## CICLOPROLOL
Genes: ADRB1, ADRB2

